# cellular response to UV

Organism: Candida albicans SC5314
Source: Gene Ontology annotations
Aspect: biological process
Evidence codes: IEP expression pattern; IMP mutant phenotype

Any process that results in a change in state or activity of a cell (in terms of movement, secretion, enzyme production, gene expression, etc.) as a result of an ultraviolet radiation (UV light) stimulus. Ultraviolet radiation is electromagnetic radiation with a wavelength in the range of 10 to 380 nanometers.

Genes annotated directly (8):
- WSS1: acts upstream of or within, IMP PMID:37080389
- RFX2 (Rfx2p): acts upstream of or within, IMP PMID:19252121
- RAD52 (recombinase): acts upstream of or within, IMP PMID:15306020; IMP PMID:18026727
- RAD2 (ssDNA endodeoxyribonuclease): acts upstream of or within, IMP PMID:18667577; IMP PMID:37080389
- RAD6 (E2 ubiquitin-conjugating protein): acts upstream of or within, IMP PMID:10712706; IEP PMID:10712706
- RAD10 (Rad10p): acts upstream of or within, IMP PMID:18667577
- RAD23 (Rad23p): acts upstream of or within, IMP PMID:32075883
- RAD1 (ssDNA endodeoxyribonuclease): acts upstream of or within, IMP PMID:37080389

Further genes annotated to more specific terms (13):
POL32 CAALFM_C114050CA CAALFM_CR04560CA POL3 POL30 RAD14 RFC3 HYS2 UBC13 RFC5 RFC4 RFC1 RFC2

Identifier: GO:0034644
Synonyms: cellular response to ultraviolet light stimulus; cellular response to ultraviolet radiation stimulus; cellular response to UV light stimulus; cellular response to UV radiation stimulus
Parent terms: is a response to UV; is a cellular response to light stimulus
Child terms with annotated genes: UV-damage excision repair (14)
